beta-N-acetylglucosaminylglycopeptide beta-1,4-galactosyltransferase activity
Xenopus tropicalis, Gene Ontology annotations

Catalysis of the reaction: UDP-galactose + N-acetyl-beta-D-glucosaminylglycopeptide = UDP + beta-D-galactosyl-(1->4)-N-acetyl-beta-D-glucosaminylglycopeptide.

Identifier: GO:0003831
Parent terms: is a UDP-galactosyltransferase activity
Aspect: molecular function
Evidence codes: IBA biological aspect of ancestor; IEA electronic annotation

Genes annotated directly (4):
- b4galt1 (UDP-Gal:betaGlcNAc beta 1,4- galactosyltransferase, polypeptide 1, gene 1): enables, IBA
- b4galt3 (beta-1,4-galactosyltransferase 3): enables, IEA
- b4galt1.2 (UDP-Gal:betaGlcNAc beta 1,4- galactosyltransferase, polypeptide 1, gene 2): enables, IBA
- b4galt1l (beta-1,4-galactosyltransferase 1-like): enables, IBA
